Organism: Mus musculus
Source: Gene Ontology annotations
Aspect: biological process
Evidence codes: IBA biological aspect of ancestor; IDA direct assay; ISO sequence orthology; ISS sequence or structural similarity

Genes annotated directly (4):
- Entpd6 (ectonucleoside triphosphate diphosphohydrolase 6): involved in, IBA
- Entpd7 (ectonucleoside triphosphate diphosphohydrolase 7): involved in, IBA
- Entpd5 (ectonucleoside triphosphate diphosphohydrolase 5): involved in, IDA PMID:10369669; IDA PMID:21074248; IBA
- Entpd4 (ectonucleoside triphosphate diphosphohydrolase 4): involved in, ISS; IBA; ISO

GO term: UDP catabolic process
The chemical reactions and pathways resulting in the breakdown of UDP, uridine (5'-)diphosphate.
Identifier: GO:0006256
Synonyms: UDP breakdown; UDP catabolism; UDP degradation
Parent terms: is a pyrimidine ribonucleoside diphosphate catabolic process; is a pyrimidine ribonucleotide catabolic process; is a UDP metabolic process
